Organism: Homo sapiens
Source: Harmonizome dataset HuBMAP ASCT+B Augmented with RNA-seq Coexpression
Set type: cell type
Association: gene-cell type associations from curated genetic association studies
Measurement: association by various assays and literature curation

Genes (11):
CD2 CD3D CD3E CD4 CD5 CXCR5 FOXP3 ICOS IL2RA ISG20 TRBC1

Gene set: Lymph node_CT1_T Follicular Regulatory Cell
